GO term: allantoin catabolic process
Species: Macaca mulatta
Database: Gene Ontology annotations
Description: The chemical reactions and pathways resulting in the breakdown of allantoin, (2,5-dioxo-4-imidazolidinyl)urea.
Identifier: GO:0000256
Synonyms: allantoin assimilation; allantoin breakdown; allantoin catabolism; allantoin degradation
Parent terms: is a allantoin metabolic process; is a catabolic process
Aspect: biological process
Evidence codes: IEA electronic annotation

Genes annotated directly (1):
- ALLC (allantoicase): involved in, IEA
